microRNA set: aortic valve formation (GO:0003189)
Species: Homo sapiens
Database: miEAA, GO Annotations indirect mature

microRNAs (93):
- hsa-miR-101-3p
- hsa-miR-122-5p
- hsa-miR-1227-5p
- hsa-miR-1233-5p
- hsa-miR-124-3p
- hsa-miR-1252-3p
- hsa-miR-125a-3p
- hsa-miR-128-1-5p
- hsa-miR-128-2-5p
- hsa-miR-1304-3p
- hsa-miR-133a-5p
- hsa-miR-133b
- hsa-miR-146a-5p
- hsa-miR-146b-5p
- hsa-miR-155-5p
- hsa-miR-185-5p
- hsa-miR-200b-3p
- hsa-miR-200b-5p
- hsa-miR-200c-3p
- hsa-miR-2054
- hsa-miR-218-5p
- hsa-miR-221-3p
- hsa-miR-2278
- hsa-miR-2467-3p
- hsa-miR-27b-3p
- hsa-miR-31-3p
- hsa-miR-31-5p
- hsa-miR-3183
- hsa-miR-3187-3p
- hsa-miR-320c
- hsa-miR-331-5p
- hsa-miR-335-5p
- hsa-miR-340-5p
- hsa-miR-3613-3p
- hsa-miR-3646
- hsa-miR-3678-3p
- hsa-miR-375-3p
- hsa-miR-3934-5p
- hsa-miR-3936
- hsa-miR-4446-3p
- hsa-miR-4456
- hsa-miR-4517
- hsa-miR-4519
- hsa-miR-4520-2-3p
- hsa-miR-4520-3p
- hsa-miR-4529-5p
- hsa-miR-4640-5p
- hsa-miR-4675
- hsa-miR-4687-3p
- hsa-miR-4721
- hsa-miR-4722-5p
- hsa-miR-4723-3p
- hsa-miR-4725-5p
- hsa-miR-4726-5p
- hsa-miR-4741
- hsa-miR-4753-5p
- hsa-miR-4779
- hsa-miR-483-3p
- hsa-miR-483-5p
- hsa-miR-490-3p
- hsa-miR-504-3p
- hsa-miR-504-5p
- hsa-miR-541-3p
- hsa-miR-548ac
- hsa-miR-548bb-3p
- hsa-miR-548d-3p
- hsa-miR-548h-3p
- hsa-miR-548z
- hsa-miR-5583-3p
- hsa-miR-577
- hsa-miR-592
- hsa-miR-597-5p
- hsa-miR-607
- hsa-miR-6499-3p
- hsa-miR-6508-3p
- hsa-miR-6509-5p
- hsa-miR-654-5p
- hsa-miR-6733-3p
- hsa-miR-6762-5p
- hsa-miR-6768-3p
- hsa-miR-6769a-5p
- hsa-miR-6769b-3p
- hsa-miR-6769b-5p
- hsa-miR-6778-5p
- hsa-miR-6800-3p
- hsa-miR-6816-3p
- hsa-miR-6845-5p
- hsa-miR-6847-5p
- hsa-miR-6877-5p
- hsa-miR-6881-5p
- hsa-miR-7110-3p
- hsa-miR-764
- hsa-miR-92a-2-5p
